Organism: Homo sapiens
Source: Harmonizome dataset Pathway Commons Protein-Protein Interactions
Set type: interacting protein
Association: protein-protein associations from low-throughput or high-throughput protein-protein interaction data
Measurement: association by data aggregation

Genes (7):
- NMI (N-myc and STAT interactor)
- KDM1A (lysine demethylase 1A)
- CLEC4G (C-type lectin domain family 4 member G)
- UBC (ubiquitin C)
- PLEKHO1 (pleckstrin homology domain containing O1)
- MAPK1 (mitogen-activated protein kinase 1)
- BATF (basic leucine zipper ATF-like transcription factor)

Set: IFI35
interferon-induced protein 35.  (NCBI Entrez Gene Database, 3430)
Link: http://www.ncbi.nlm.nih.gov/gene/3430
